PD179516
Homo sapiens, Probes & Drugs

Targets (4):
- ADORA1 (adenosine A1 receptor): cellular pActivity 5.78
- ADORA2A (adenosine A2a receptor): biochemical pActivity 5.5
- ADORA2B (adenosine A2b receptor): cellular pActivity 4.99
- ADORA3 (adenosine A3 receptor): biochemical pActivity 5.35
